Organism: Xenopus tropicalis
Source: Gene Ontology annotations
Aspect: biological process
Evidence codes: IMP mutant phenotype

Genes annotated directly (1):
- ctnnd1 (catenin delta 1): acts upstream of or within, IMP (part of muscle tissue development; occurs in rectus abdominis muscle) PMID:32196547

Further genes annotated to more specific terms (2):
- acta1 (actin, alpha 1, skeletal muscle)
- tcap (titin-cap)

GO term: skeletal myofibril assembly
The process whose specific outcome is the progression of the skeletal myofibril over time, from its formation to the mature structure. A skeletal myofibril is a myofibril specific to skeletal muscle cells.
Identifier: GO:0014866
Parent terms: is a myofibril assembly
Child terms with annotated genes: skeletal muscle thin filament assembly (2); skeletal muscle myosin thick filament assembly (1)
